Organism: Mus musculus
Source: miEAA, miRPathDB WikiPathways mature

microRNAs (5):
- mmu-miR-467b-5p
- mmu-miR-27a-5p
- mmu-miR-653-5p
- mmu-miR-5130
- mmu-miR-125b-1-3p

microRNA set: Nuclear Receptors
